Gene set: increased follicular b cell number
Species: Mus musculus (genes given as human orthologs)
Database: Harmonizome dataset MPO Gene-Phenotype Associations
Description: greater number of resting mature B cells with distinct phenotypic characteristics (CD23-positive, CD21-positive) found typically in the B cell follicle region of the spleen and lymph nodes (Mammalian Phenotype Ontology, MP_0008173)
Link: http://www.informatics.jax.org/searches/Phat.cgi?id=MP:0008173
Set type: phenotype
Association: gene-phenotype associations from phenotyping studies of knockout mice
Measurement: association by various assays depending on phenotype

Genes (14):
PRKCD PARP14 BMF TRAF3IP2 HAX1 FAS BCL2L11 IRF8 NEDD9 WAS IKZF3 TNFRSF13B PTPN22 CYLD
